Organism: Homo sapiens
Source: Alliance of Genome Resources disease annotations
Evidence codes: IEA electronic annotation

Associated genes (9):
- TUBA1A (tubulin alpha 1a): implicated via orthology, IEA based on TUB1 (Sce)
- TUBA1B (tubulin alpha 1b): implicated via orthology, IEA based on TUB1 (Sce)
- TUBA1C (tubulin alpha 1c): implicated via orthology, IEA based on TUB1 (Sce)
- TUBA3C (tubulin alpha 3c): implicated via orthology, IEA based on TUB1 (Sce)
- TUBA3D (tubulin alpha 3d): implicated via orthology, IEA based on TUB1 (Sce)
- TUBA3E (tubulin alpha 3e): implicated via orthology, IEA based on TUB1 (Sce)
- TUBA4A (tubulin alpha 4a): implicated via orthology, IEA based on TUB1 (Sce)
- TUBA8 (tubulin alpha 8): implicated via orthology, IEA based on TUB1 (Sce)
- TUBAL3 (tubulin alpha like 3): implicated via orthology, IEA based on TUB1 (Sce)

Further genes annotated to more specific terms (2):
- KATNB1 (katanin regulatory subunit B1)
- NDE1 (nudE neurodevelopment protein 1)

Disease: microlissencephaly
A lissencephaly characterized by lissencephaly in combination with severe congenital microcephaly.
Identifier: DOID:0112234
Synonyms: microlissencephalies
Parent terms: is a lissencephaly
Child terms with annotated genes: lissencephaly 4 (1); lissencephaly 6 (1)
